# CREB3L3 (cAMP responsive element binding protein 3 like 3)

Organism: Homo sapiens
Source: ChEA3 tissue library, heart
Content: genes co-expressed with the factor in samples of this tissue

Co-expressed genes (300):
SOAT2 APOA1 MAB21L2 LHX2 IGF2 SPTBN2 PSD TMEM82 PITX2 PRODH2 RHOU SLC39A5 DPEP1 HTR1E FGB TMPRSS6 HAND1 BMF FRZB NHERF1 TMEM235 FABP1 C2orf72 DUSP9 APOC3
APOA2 AHSG FGG APOA4 GPRC5C PCDHB5 STRA6 FGA ASGR1 KRT24 NPC1L1 AFP DSG4 GSTA1 RBP2 RBBP8NL CHST13 RSPO1 KRT19 HPX F7 NR1H4 ASIC2 RBP4 SOWAHB
AMN RPP25 REC8 RP11-350D17.3 EFNB3 EPS8L3 LRRN2 SERPINA1 SERPINF2 POU4F1 MYRF NF1P8 GOLT1A ITIH2 ENTPD8 SLC13A5 NME4 TCEAL5 SLC44A4 ENPP7 SERPINA6 AKR1D1 SLC34A2 ATP7B TRANK1
MDFI B4GALNT4 MDK PRR5 DRD2 SPINK1 CAMSAP3 LRFN1 DMRTC1B NYNRIN RBP3 SMO SERPINE3 BNC1 TDO2 AC243734.1 ZSWIM5P3 GPC3 AMHR2 MEP1A KRT19P1 ITM2C MGAT3 GNRH2 CPZ
PAH PRAP1 DIO1 QPRT ISX B3GNT3 AMBP GCGR SERPIND1 PROK1 TTR UPK3A PRR15L CRB2 ACY3 ZNF511-PRAP1 PARD6G EFNA2 MAGEL2 ANGPTL6 MAPK8IP2 EPO PBX2 MYO1A NME8
RP11-371A22.1 RP11-174O3.1 LLGL2 OLIG3 RSPO4 SERPINA4 CYMP PCDHB18P CTPS2 PMEL NKX2-3 HOXB8 LY6H PDX1 FAM171A2 ADAMTS19 PCDHB2 URAD PCDHA10 VWA5A HOXB5 DIO3 CRMP1 C8A HNF4A
CDKN1C TMEM98 CPXM1 USP11 NAP1L3 SLC5A12 TSPYL3 FMO1 USH1C PCDHA2 IPO5P1 GJB1 CDH3 NHERF4 EZR CELF3 LIPC KRT8 SLC2A1 CLRN3 SEPTIN9 ASGR2 APOC4-APOC2 AGR3 IGDCC3
TMEM37 SLC7A8 NELL1 SOX12 PODXL TMEM255A MAGEA2 AGXT2 SYT4 TM4SF5 APOB NOL4L TUBB HEPH FAAH KLF2P1 BICDL1 SLCO6A1 SLC13A2 SFRP2 CDHR2 SSXP10 FGFR3 PCDHA11 LCN9
NCCRP1 SERPINB9 FAM3B APOA5 SSTR3 TF ITIH1 SLC7A7 CYP2W1 LINGO1 RPS2 GGT1 BNIP5 NREP GYG2 PAK4 GBA3 RP11-407N17.3 PRMT6 GAPDHP21 PLD3 UPK2 FXYD6 SLC2A2 CTD-2105E13.6
RP11-3L10.3 ZBTB12 FUS SLITRK3 NPW PDYN MARCKSL1 FOXP4 NAALAD2 CCNE1 RPL10A RPL29 BEX1 LRRC61 SERPINC1 MCOLN3 STMN2 LAMC3 BMP5 TMEM207 CAPN6 LLGL1 C1orf116 NDN PHGR1
IGDCC4 SLC22A17 SDK1 CUL7 NAT8 TRH KRT222 SLC39A2 FAM171A1 PCDHGB4 CPSF1 FAAH2 ANXA8 FOXO6 SLC22A9 SACK1H VTN IGLON5 CDH1 SFRP5 RPS8 RAB11FIP3 MORF4L2 AL049829.1 RNASEH1P1
FOXF1 LDB1 SMARCB1 TMEM141 IGF2BP2 SERPINA7 HNRNPM RPL18 LIG1 UBA1 HMGCS1 CSRP2 RBP1 EEF1GP1 RPL18A WT1 EIF2S3 MOV10 PGAP6 CDC42BPG CLSTN3 SYNGAP1 ATXN7L3B KRT8P48 PAFAH1B3
